Organism: Homo sapiens
Source: Harmonizome dataset DisGeNET Gene-Disease Associations
Set type: disease
Association: gene-disease associations curated from genetic association studies
Measurement: genetic association by data aggregation from genome-wide association and other genetic association studies

Genes (10):
- BIRC3 (baculoviral IAP repeat containing 3)
- SMG1 (SMG1 nonsense mediated mRNA decay associated PI3K related kinase)
- PRDX6 (peroxiredoxin 6)
- TNF (tumor necrosis factor)
- CD86 (CD86 molecule)
- IL7 (interleukin 7)
- ENPP2 (ectonucleotide pyrophosphatase/phosphodiesterase 2)
- ADAM17 (ADAM metallopeptidase domain 17)
- HTR7 (5-hydroxytryptamine receptor 7)
- IL9 (interleukin 9)

Gene set: Acute And Chronic Colitis
Link: https://www.disgenet.org/browser/0/1/0/C1300682
